# GDP-mannose biosynthetic process

Organism: Danio rerio
Source: Gene Ontology annotations
Aspect: biological process
Evidence codes: IBA biological aspect of ancestor; IEA electronic annotation; ISS sequence or structural similarity

The chemical reactions and pathways resulting in the formation of GDP-mannose, a substance composed of mannose in glycosidic linkage with guanosine diphosphate.

Genes annotated directly (4):
- gmppaa (GDP-mannose pyrophosphorylase Aa): involved in, IEA
- gmppb (GDP-mannose pyrophosphorylase B): involved in, IEA; ISS; IBA
- gmppab (GDP-mannose pyrophosphorylase Ab): involved in, IEA
- pmm1 (phosphomannomutase 1): involved in, IEA

Identifier: GO:0009298
Synonyms: GDP-mannose anabolism; GDP-mannose biosynthesis; GDP-mannose formation; GDP-mannose synthesis
Parent terms: is a nucleotide-sugar biosynthetic process; is a GDP-mannose metabolic process
